Cell type: MSN_211, allen brain
Species: Homo sapiens
Database: Human Reference Atlas ASCT+B tables
Located in: gray matter of forebrain
Organ: allen brain
References: Siletti, Kimberly et al. 2022. "Transcriptomic diversity of cell types across the adult human brain." bioRxiv. https://doi.org/10.1101/2022.10.12.511898; https://doi.org/10.1101/2022.10.12.511898

Gene markers (3):
DRD1 PTPRQ RP11-640F22.1
